Gene list: cdkn1c
Species: Homo sapiens
Database: Harmonizome dataset GeneRIF Biological Term Annotations
Description: cyclin-dependent kinase inhibitor 1C (p57, Kip2). This gene is imprinted, with preferential expression of the maternal allele. The encoded protein is a tight-binding, strong inhibitor of several G1 cyclin/Cdk complexes and a negative regulator of cell proliferation. Mutations in this gene are implicated in sporadic cancers and Beckwith-Wiedemann syndorome, suggesting that this gene is a tumor suppressor candidate. Three transcript variants encoding two different isoforms have been found for this gene. [provided by RefSeq, Oct 2010] (NCBI Entrez Gene Database, 1028)
Set type: biological term
Association: gene-biological term associations from literature-supported statements describing functions of genes
Measurement: association by literature curation

Genes (14):
- PCNA (proliferating cell nuclear antigen)
- AHI1 (Abelson helper integration site 1)
- H19 (H19 imprinted maternally expressed transcript)
- TAF10 (TATA-box binding protein associated factor 10)
- E2F1 (E2F transcription factor 1)
- RB1 (RB transcriptional corepressor 1)
- SMARCB1 (SWI/SNF related BAF chromatin remodeling complex subunit B1)
- EZH2 (enhancer of zeste 2 polycomb repressive complex 2 subunit)
- KCNQ1OT1 (KCNQ1 opposite strand/antisense transcript 1)
- PLAGL1 (PLAG1 like zinc finger 1)
- HLX (H2.0 like homeobox)
- MIR222 (microRNA 222)
- MIR221 (microRNA 221)
- CDKN1C (cyclin dependent kinase inhibitor 1C)
